Organism: Rattus norvegicus
Source: Alliance of Genome Resources disease annotations
Evidence codes: IEA electronic annotation

Associated genes (6):
- Bmpr2 (bone morphogenetic protein receptor type 2): implicated via orthology, IEA based on BMPR2 (Hsa)
- Creld1 (CRELD disulfide isomerase 1): implicated via orthology, IEA based on CRELD1 (Hsa)
- Mtrr (5-methyltetrahydrofolate-homocysteine methyltransferase reductase): implicated via orthology, IEA based on MTRR (Hsa)
- Nkx2-5 (NK2 homeobox 5): implicated via orthology, IEA based on NKX2-5 (Hsa)
- Nkx2-6 (NK2 homeobox 6): implicated via orthology, IEA based on NKX2-6 (Hsa)
- Tbx2 (T-box transcription factor 2): implicated via orthology, IEA based on TBX2 (Hsa)

Further genes annotated to more specific terms (56):
Zfpm2, Popdc1, Tbx20, Mmp9, Txnl4b, Sall4, Tll1, Gata6, Dnah5, Tbx1, Cfc1, Dpysl5, Mthfd1, Fgf8, Txnl4a, Mks1, Nrp1, Ephb4, Vps35l, Bcor, Sos1, Bmp10, Washc5, Flt4, Mthfr,
Hira, Isl1, Gja1, Nr1d2, Mdfic, Ccn1, Invs, Hey2, Srcap, Gja5, Ccdc22, Cited2, Tcf21, Recql4, Myh6, Ece1, Ift172, Actc1, Tbx5, Dnah11, Ntf3, Phc1, Gata4, Jag1, Evc,
Bmp4, Glyr1, Nfatc1, Gata5, Igf2, Ptpn11

Disease: heart septal defect
Abnormalities in any part of the HEART SEPTUM resulting in abnormal communication between the left and the right chambers of the heart. The abnormal blood flow inside the heart may be caused by defects in the ATRIAL SEPTUM, the VENTRICULAR SEPTUM, or both.
Identifier: DOID:1681
Synonyms: cardiac septal defects; congenital heart septal defects; congenital septal defect of heart; heart septal defects; septal defect
Parent terms: is a congenital heart disease
Child terms with annotated genes: syndromic microphthalmia 2 (1); ventricular septal defect (44); atrial heart septal defect (31)
